Organism: Homo sapiens
Source: DisGeNET, all sources
Class: Neoplastic Process

Score 0.3 or more (1):
HRAS

Score below 0.1, mostly text-mined (5):
- CAST (calpastatin)
- CEACAM5 (CEA cell adhesion molecule 5)
- EGFR (epidermal growth factor receptor)
- ABCB1 (ATP binding cassette subfamily B member 1)
- TP53 (tumor protein p53)

Disease: Splenic Neoplasms
UMLS: C0037999
